Set: 3-O-Sulfogalactosylceramide (d18:1/18:0)
Species: Homo sapiens
Database: Harmonizome dataset HMDB Metabolites of Enzymes
Link: http://www.hmdb.ca/metabolites/HMDB12314
Set type: metabolite
Association: protein-metabolite associations by manual literature curation
Measurement: association by literature curation

Genes (60):
PIGN, GLTP, CD1A, CD1E, SMPD1, PLEKHA8, PIGX, GALC, GAL3ST1, ACER1, SMPD3, PIGL, GBA1, GM2A, ASAH2B, ENPP7, A4GALT, CERS5, ACER2, CD1B, PIGU, PLEKHA8P1, CERS1, B3GNT5, PIGY,
PIGQ, KLRB1, B4GALT6, PIGS, PIGC, GLTPD2, UGCG, PIGW, NPC2, ASAH1, PIGM, PIGK, PIGB, PIGV, PIGF, PIGZ, SMPD2, PIGT, PIGA, B3GALT5, PIGP, PIGO, GPAA1, CERT1, GBGT1,
PIGH, ASAH2, CD1D, LBP, GBA2, SMPD4, PIGG, CPTP, ABCA7, CD1C
